Organism: Homo sapiens
Source: Harmonizome dataset GeneRIF Biological Term Annotations
Set type: biological term
Association: gene-biological term associations from literature-supported statements describing functions of genes
Measurement: association by literature curation

Genes (9):
- ABCB1 (ATP binding cassette subfamily B member 1)
- ABCG2 (ATP binding cassette subfamily G member 2 (JR blood group))
- ANGPT1 (angiopoietin 1)
- APP (amyloid beta precursor protein)
- CD44 (CD44 molecule (IN blood group))
- GLI1 (GLI family zinc finger 1)
- IGF1 (insulin like growth factor 1)
- IHH (Indian hedgehog signaling molecule)
- SHH (sonic hedgehog signaling molecule)

Set: cyclopamine
A piperidine that has formula C27H41NO2. (Chemical Entities of Biological Interest Ontology, CHEBI_4021)
